rco-miR156c
Mus musculus, DIANA-TarBase v9

Targets supported by HITS-CLIP (4):
- Clk4 (CDC like kinase 4)
- Cltc (clathrin heavy chain)
- Ppp6c (protein phosphatase 6, catalytic subunit)
- Rab21 (RAB21, member RAS oncogene family)
